Organism: Sus scrofa
Source: Gene Ontology annotations
Aspect: cellular component
Evidence codes: IBA biological aspect of ancestor; IEA electronic annotation

Genes annotated directly (3):
- MTX2 (metaxin 2): part of, IEA
- MTX3 (metaxin 3): part of, IEA; IBA
- MTX1 (metaxin 1): part of, IEA; IBA

GO term: SAM complex
A large complex of the mitochondrial outer membrane that mediates sorting of some imported proteins to the outer membrane and their assembly in the membrane; functions after import of incoming proteins by the mitochondrial outer membrane translocase complex.
Identifier: GO:0001401
Synonyms: mitochondrial sorting and assembly machinery complex; TOB complex
Parent terms: is a mitochondrial outer membrane translocase complex
